# ceramide biosynthetic process (GO:0046513)

Organism: Danio rerio
Source: FishEnrichr library GO Biological Process GeneRIF Predicted zscore
Set type: genes predicted for the term from their co-expression with genes already linked to it

Genes (94):
- fabp1b.1 (fatty acid binding protein 1b, tandem duplicate 1)
- cad (carbamoyl-phosphate synthetase 2, aspartate transcarbamylase, and dihydroorotase)
- prpf8 (pre-mRNA processing factor 8)
- akt2 (AKT serine/threonine kinase 2)
- wnt5b (wingless-type MMTV integration site family, member 5b)
- yap1 (Yes1 associated transcriptional regulator)
- dusp6 (dual specificity phosphatase 6)
- ybx1 (Y box binding protein 1)
- meis3 (myeloid ecotropic viral integration site 3)
- igf2bp1 (insulin like growth factor 2 mRNA binding protein 1)
- fabp2 (fatty acid binding protein 2, intestinal)
- boc (BOC cell adhesion associated, oncogene regulated)
- sox2 (SRY-box transcription factor 2)
- fn1a (fibronectin 1a)
- panx1a (pannexin 1a)
- cemip2 (cell migration inducing hyaluronidase 2)
- gli2a (GLI family zinc finger 2a)
- vangl2 (VANGL planar cell polarity protein 2)
- gpc4 (glypican 4)
- fzd7a (frizzled class receptor 7a)
- cers2b (ceramide synthase 2b)
- notch3 (notch receptor 3)
- dld (deltaD)
- pard6gb (par-6 family cell polarity regulator gamma b)
- frem1b (Fras1 related extracellular matrix 1b)
- ephb4b (eph receptor B4b)
- plod1a (procollagen-lysine, 2-oxoglutarate 5-dioxygenase 1a)
- fras1 (Fraser extracellular matrix complex subunit 1)
- fbn3 (fibrillin 3)
- creb3l2 (cAMP responsive element binding protein 3 like 2)
- wls (Wnt ligand secretion mediator)
- ewsr1a (EWS RNA binding protein 1a)
- ctnna1 (catenin alpha 1)
- plxnb2a.1 (plexin b2a, tandem duplicate 1)
- jam3b (junctional adhesion molecule 3b)
- krt8 (keratin 8)
- mthfd1b (methylenetetrahydrofolate dehydrogenase (NADP+ dependent) 1b)
- sec24d (SEC24 homolog D, COPII coat complex component)
- dlc (deltaC)
- cxadr (CXADR cell adhesion molecule)
- lamb1a (laminin subunit beta 1a)
- ism1 (isthmin 1)
- gli2b (GLI family zinc finger 2b)
- gata6 (GATA binding protein 6)
- gli1 (GLI family zinc finger 1)
- cdh2 (cadherin 2, type 1, N-cadherin (neuronal))
- gspt1l (G1 to S phase transition 1, like)
- tfap2c (transcription factor AP-2 gamma (activating enhancer binding protein 2 gamma))
- mttp (microsomal triglyceride transfer protein)
- dag1 (dystroglycan 1)
- gja1b (gap junction protein alpha 1b)
- greb1 (growth regulating estrogen receptor binding 1)
- myo1b (myosin IB)
- lama1 (laminin subunit alpha 1)
- sulf1 (sulfatase 1)
- alcamb (activated leukocyte cell adhesion molecule b)
- smarca4a (SWI/SNF related BAF chromatin remodeling complex subunit ATPase 4a)
- sec31a (SEC31 homolog A, COPII coat complex component)
- hoxb1a (homeobox B1a)
- slc1a2b (solute carrier family 1 member 2b)
- vclb (vinculin b)
- fgfr2 (fibroblast growth factor receptor 2)
- dla (deltaA)
- cldn5a (claudin 5a)
- inppl1a (inositol polyphosphate phosphatase like 1a)
- ajuba (ajuba LIM protein)
- col4a5 (collagen type IV alpha 5 chain)
- smo (smoothened, frizzled class receptor)
- col4a6 (collagen, type IV, alpha 6)
- paics (phosphoribosylaminoimidazole carboxylase, phosphoribosylaminoimidazole succinocarboxamide synthetase)
- wnt3a (wingless-type MMTV integration site family, member 3A)
- myh9a (myosin, heavy chain 9a, non-muscle)
- cd2ap (CD2 associated protein)
- net1 (neuroepithelial cell transforming 1)
- col18a1a (collagen type XVIII alpha 1 chain a)
- frem3 (Fras1 related extracellular matrix 3)
- dlx3b (distal-less homeobox 3b)
- grhl1 (grainyhead like transcription factor 1)
- slc16a1b (solute carrier family 16 member 1b)
- tfap2a (transcription factor AP-2 alpha)
- myo5b (myosin VB)
- jupa (junction plakoglobin a)
- hmcn2 (hemicentin 2)
- ephb4a (eph receptor B4a)
- epha4a (eph receptor A4a)
- heatr1 (HEAT repeat containing 1)
- mmp15b (matrix metallopeptidase 15b)
- rab11a (RAB11a, member RAS oncogene family)
- csad (cysteine sulfinic acid decarboxylase)
- arf1 (ARF GTPase 1)
- tp63 (tumor protein p63)
- fgfr1a (fibroblast growth factor receptor 1a)
- slc4a4a (solute carrier family 4 member 4a)
- cyp2aa9 (cytochrome P450, family 2, subfamily AA, polypeptide 9)
